Organism: Drosophila melanogaster
Source: FlyBase gene groups

Members (11):
CG4592, CG4594, CG4598, CG7724, CG9577, Dci, GstE14, Idi, yellow-f, yellow-f2, yellow-h

Gene group: Intramolecular oxidoreductases transposing c-c double bonds (INTOC)
Identifier: FBgg0000820
Parent terms: subgroup of Intramolecular oxidoreductases (INTO)
